GO term: photoreceptor cell morphogenesis
Species: Macaca mulatta
Database: Gene Ontology annotations
Description: The process in which the structures of a photoreceptor cell are generated and organized. This process occurs while the initially relatively unspecialized cell is acquiring the specialized features of a photoreceptor cell, a sensory cell that reacts to the presence of light. An example of this is found in Drosophila melanogaster.
Identifier: GO:0008594
Parent terms: is a cell morphogenesis involved in neuron differentiation; part of photoreceptor cell development
Aspect: biological process
Evidence codes: IBA biological aspect of ancestor; IEA electronic annotation

Genes annotated directly (2):
- CFAP418 (cilia and flagella associated protein 418): involved in, IBA; IEA
- CDHR1 (cadherin related family member 1): involved in, IEA
